# ER lumen protein retrieval receptor activity

Organism: Nakaseomyces glabratus CBS 138
Source: Gene Ontology annotations
Aspect: molecular function
Evidence codes: IEA electronic annotation

Binding to an endoplasmic reticulum (ER) retention sequence, a short stretch of amino acids found in a protein that acts as a signal to retain the protein within the ER.

Genes annotated directly (1):
- CAGL0F04455g: enables, IEA

Identifier: GO:0046923
Synonyms: endoplasmic reticulum retention sequence binding
Parent terms: is a signal sequence receptor activity
